Gene set: PMC7614775-EMS178742-supplement-Proteomics Table 2.pdf-169-TAOK1 TAOK1
Species: Homo sapiens
Database: Enrichr library Rummagene kinases
Study: PMC7614775
Set type: gene sets mined from supplementary tables of open-access papers
Resource: https://rummagene.com/

Genes (52):
CD48, C2CD5, IKBKE, ZNF280D, UNC45A, RNF40, TNS3, ATE1, NUP133, EEF1A1, ROCK1, ZNRD2, DCP2, CAVIN2, PIAS4, MYLK, RNF14, TRAF3IP3, CRACR2A, ZCCHC3, MEFV, HIVEP2, MON2, ARHGAP26, RSPRY1,
EEF1A1P5, ZC3H7B, MTAP, KNTC1, SRM, DHX37, MFN1, DMXL1, ACTR3, TRAPPC8, CSK, BRMS1, MPI, NIN, DOCK11, PHF20L1, GMIP, PCMTD2, RPL3, USP7, SART3, TDRD3, GIMAP8, PIK3CD, TANGO2,
MED12, ZC3HAV1
